GO term: inner ear morphogenesis
Species: Mus musculus
Database: Gene Ontology annotations
Description: The process in which the anatomical structures of the inner ear are generated and organized. The inner ear is the structure in vertebrates that contains the organs of balance and hearing. It consists of soft hollow sensory structures (the membranous labyrinth) containing fluid (endolymph) surrounded by fluid (perilymph) and encased in a bony cavity (the bony labyrinth). It consists of two chambers, the sacculus and utriculus, from which arise the cochlea and semicircular canals respectively.
Identifier: GO:0042472
Parent terms: is a embryonic morphogenesis; part of ear morphogenesis; part of inner ear development
Child terms with annotated genes: auditory receptor cell morphogenesis (30); otolith morphogenesis (6); semicircular canal morphogenesis (10); vestibular receptor cell morphogenesis (2); otic vesicle morphogenesis (10); cochlea morphogenesis (30)
Aspect: biological process
Evidence codes: IBA biological aspect of ancestor; IDA direct assay; IEA electronic annotation; IGI genetic interaction; IMP mutant phenotype; ISO sequence orthology; ISS sequence or structural similarity; NAS non-traceable author statement

Genes annotated directly (75):
- Abr (active BCR-related gene): acts upstream of or within, IGI with Bcr PMID:11921339
- Aldh1a3 (aldehyde dehydrogenase family 1, subfamily A3): acts upstream of or within, IMP PMID:23536097
- Atoh1 (atonal bHLH transcription factor 1): acts upstream of or within, IMP PMID:15543141; IMP PMID:16145671
- Atp2b2 (ATPase, Ca++ transporting, plasma membrane 2): acts upstream of or within, IMP PMID:9668038
- Atp6v1b1 (ATPase, H+ transporting, lysosomal V1 subunit B1): involved in, ISO
- Atp8a2 (ATPase, aminophospholipid transporter-like, class I, type 8A, member 2): involved in, IMP PMID:24413176
- Bcr (BCR activator of RhoGEF and GTPase): acts upstream of or within, IGI with Abr PMID:11921339
- Cdh23 (cadherin related 23 (otocadherin)): acts upstream of or within, IMP PMID:15925194; IMP PMID:7610888
- Celsr1 (cadherin, EGF LAG seven-pass G-type receptor 1): acts upstream of or within, IMP PMID:12842012
- Chd7 (chromodomain helicase DNA binding protein 7): acts upstream of or within, IMP PMID:15353999 | involved in, IBA; IEA; ISO
- Chrna10 (cholinergic receptor, nicotinic, alpha polypeptide 10): acts upstream of or within, IMP PMID:18077337
- Chrna9 (cholinergic receptor, nicotinic, alpha polypeptide 9): acts upstream of or within, IMP PMID:18077337
- Col11a1 (collagen, type XI, alpha 1): acts upstream of or within, IMP PMID:1952599
- Col2a1 (collagen, type II, alpha 1): acts upstream of or within, IMP PMID:9165353
- Dll1 (delta like canonical Notch ligand 1): involved in, NAS PMID:9858718
- Dlx5 (distal-less homeobox 5): acts upstream of or within, IMP PMID:12142028; IGI with Dlx6 PMID:16900517
- Dlx6 (distal-less homeobox 6): acts upstream of or within, IGI with Dlx5 PMID:16900517
- Ephb2 (Eph receptor B2): involved in, IMP PMID:10839360
- Eya1 (EYA transcriptional coactivator and phosphatase 1): acts upstream of or within, IMP PMID:10471511; IMP PMID:15817220; IGI with Pax2 PMID:16916509 | involved in, IBA
- Fgf10 (fibroblast growth factor 10): acts upstream of or within, IMP PMID:11062007; IGI with Foxg1 PMID:16691564
- Fgf8 (fibroblast growth factor 8): acts upstream of or within, IGI with Spry2 PMID:15809037
- Fgf9 (fibroblast growth factor 9): acts upstream of or within, IMP PMID:15328018
- Fgfr1 (fibroblast growth factor receptor 1): acts upstream of or within, IMP PMID:12194867
- Fgfr2 (fibroblast growth factor receptor 2): acts upstream of or within, IMP PMID:10934262
- Foxg1 (forkhead box G1): acts upstream of or within, IGI with Fgf10 PMID:16691564; IMP PMID:16691564
- Foxi1 (forkhead box I1): acts upstream of or within, IMP PMID:12642503
- Frzb (frizzled-related protein): acts upstream of or within, IDA PMID:18991062; IGI with Wnt5a PMID:18991062
- Fzd3 (frizzled class receptor 3): acts upstream of or within, IGI with Fzd6 PMID:16495441 | involved in, IEA
- Fzd6 (frizzled class receptor 6): acts upstream of or within, IGI with Fzd3 PMID:16495441 | involved in, IEA
- Gata2 (GATA binding protein 2): acts upstream of or within, IMP PMID:20652952
- Gata3 (GATA binding protein 3): acts upstream of or within, IMP PMID:11135239; IMP PMID:21553382
- Gbx2 (gastrulation brain homeobox 2): acts upstream of or within, IMP PMID:15829521; IMP PMID:15996652
- Gfi1 (growth factor independent 1 transcription repressor): acts upstream of or within, IMP PMID:12441305
- Hmx2 (H6 homeobox 2): acts upstream of or within, IMP PMID:11748138; IGI with Hmx3 PMID:15363417
- Hmx3 (H6 homeobox 3): acts upstream of or within, IGI with Hmx2 PMID:15363417; IMP PMID:9435283
- Hoxa1 (homeobox A1): acts upstream of or within, IMP PMID:15367676
- Insig1 (insulin induced gene 1): acts upstream of or within, IGI with Insig2 PMID:16955138
- Insig2 (insulin induced gene 2): acts upstream of or within, IGI with Insig1 PMID:16955138
- Itga8 (integrin alpha 8): acts upstream of or within, IMP PMID:10742111
- Kcnq1 (potassium voltage-gated channel, subfamily Q, member 1): involved in, IMP (part of sensory perception of sound) PMID:11226272
- Kcnq4 (potassium voltage-gated channel, subfamily Q, member 4): acts upstream of or within, IMP PMID:16437162
- Mafb (MAF bZIP transcription factor B): acts upstream of or within, IMP PMID:16325169
- Myo15a (myosin XVA): acts upstream of or within, IMP PMID:11718241; IMP PMID:14724386
- Myo6 (myosin VI): acts upstream of or within, IMP PMID:7493015 | involved in, IBA
- Myo7a (myosin VIIA): acts upstream of or within, IMP PMID:11753415; IMP PMID:15389316; IMP PMID:5795329
- Neurog1 (neurogenin 1): acts upstream of or within, IMP PMID:16145671 | involved in, IEA; ISO
- Nr4a3 (nuclear receptor subfamily 4, group A, member 3): acts upstream of or within, IMP PMID:11784868
- Ntn1 (netrin 1): acts upstream of or within, IMP PMID:17616930
- Otop1 (otopetrin 1): acts upstream of or within, IMP PMID:12651873
- Otx1 (orthodenticle homeobox 1): acts upstream of or within, IGI with Otx2 PMID:10225993; IMP PMID:10225993 | involved in, IEA
- Otx2 (orthodenticle homeobox 2): acts upstream of or within, IGI with Otx1 PMID:10225993 | involved in, IEA
- Pax2 (paired box 2): acts upstream of or within, IMP PMID:15242798; IGI with Eya1 PMID:16916509 | involved in, IGI with Pax8 PMID:20727173; IMP PMID:8951055
- Pax8 (paired box 8): involved in, IGI with Pax2 PMID:20727173
- Pou4f3 (POU domain, class 4, transcription factor 3): acts upstream of or within, IMP PMID:12585968
- Prrx1 (paired related homeobox 1): acts upstream of or within, IGI with Prrx2 PMID:9729491
- Prrx2 (paired related homeobox 2): acts upstream of or within, IGI with Prrx1 PMID:9729491
- Ptprq (protein tyrosine phosphatase receptor type Q): acts upstream of or within, IMP PMID:14534255
- Ror2 (receptor tyrosine kinase-like orphan receptor 2): acts upstream of or within, IMP PMID:18606138
- Six1 (sine oculis-related homeobox 1): acts upstream of or within, IGI with Six4 PMID:15788460
- Six4 (sine oculis-related homeobox 4): acts upstream of or within, IGI with Six1 PMID:15788460
- Slitrk6 (SLIT and NTRK-like family, member 6): acts upstream of or within, IMP PMID:19936227
- Sobp (sine oculis binding protein): acts upstream of or within, IMP PMID:16962269 | involved in, IBA
- Sox2 (SRY (sex determining region Y)-box 2): acts upstream of or within, IMP PMID:15846349
- Spry2 (sprouty RTK signaling antagonist 2): acts upstream of or within, IGI with Fgf8 PMID:15809037; IMP PMID:15809037
- Tbx1 (T-box 1): acts upstream of or within, IMP PMID:12913075; IMP PMID:15084464; IMP PMID:15652707; IMP PMID:16600992
- Tbx3 (T-box 3): involved in, IGI with Tbx2 PMID:33795231
- Tfap2a (transcription factor AP-2, alpha): involved in, ISS; ISO
- Tifab (TRAF-interacting protein with forkhead-associated domain, family member B): involved in, IEA; ISO
- Tmie (transmembrane inner ear): acts upstream of or within, IMP PMID:12140191 | involved in, IBA
- Ush1c (USH1 protein network component harmonin): acts upstream of or within, IMP PMID:14519688
- Ush1g (USH1 protein network component sans): acts upstream of or within, IMP PMID:12588793; IMP PMID:1927362
- Wnt1 (WNT family member 1): acts upstream of or within, IGI with Wnt3a PMID:15961523
- Wnt3a (WNT family member 3A): acts upstream of or within, IGI with Wnt1 PMID:15961523
- Wnt5a (WNT family member 5A): acts upstream of or within, IDA PMID:18991062; IMP PMID:18991062
- Zic1 (zinc finger protein of the cerebellum 1): involved in, ISS

Shown not to apply (1):
- Atp6v1b1 : involved in, IMP PMID:12782355

Further genes annotated to more specific terms (54):
Ankrd24 Bloc1s5 Cep290 Clic5 Clrn1 Clrn2 Cthrc1 Dvl1 Dvl2 Dvl3 Fgf3 Fzd2 Gli2 Grhl3 Grxcr1 Grxcr2 Hesx1 Hpn Lhfpl5 Lrig1 Lrig3 Mir96 Myo3a Myo3b Nectin1
Nectin3 Nherf1 Pcdh15 Pdzd7 Pls1 Pou3f4 Ptk7 Rac1 Rest Ripor2 Scrib Sec24b Slc44a4 Sod1 Sox9 Sparc Strc Tbx18 Tbx2 Tcap Tecta Tprn Triobp Tshr Ttc39c
Vangl2 Wdpcp Whrn Zeb1
